Organism: Xenopus tropicalis
Source: Xenbase phenotype annotations

Genes whose perturbation gives this phenotype (2):
- ift172 (intraflagellar transport 172): CRISPR PMID:34548398
- ift80 (intraflagellar transport 80): CRISPR PMID:34548398

Phenotype: decreased size of the forelimb digit
An abnormal reduction in the size of the forelimb digit.
Identifier: XPO:0103432
Synonyms: abnormally small forelimb digit
